Set: Terbutaline
Species: Homo sapiens
Database: Harmonizome dataset CTD Gene-Chemical Interactions
Description: A member of the class of phenylethanolamines that is catechol substuted at position 5 by a 2-(tert-butylamino)-1-hydroxyethyl group. (Chemical Entities of Biological Interest Ontology, CHEBI_9449)
Link: http://ctdbase.org/detail.go?type=chem&acc=D013726
Set type: chemical
Association: gene-chemical associations by manual literature curation
Measurement: association by literature curation

Genes (43):
SCNN1B, TNF, AOC1, USF1, GNAS, CSK, IL1B, NFKB1, NPY, SFTPC, LEP, SCNN1A, ADRB3, G6PD, CASP3, CASP7, REN, AHSG, MAPK1, IL10, GFAP, MPO, PAFAH1B1, NEFL, SLC22A2,
ADRB1, GCG, ATP1A1, IL6, ADRB2, SCNN1G, CXCL8, ADRA1D, NGF, ODC1, IFNG, INS, AQP5, SFTPB, GAST, SFTPD, ADRA1B, MAPK3
